Set: ACUTE ANTERIOR UVEITIS (WITH OR WO ANKYLOSING SPONDYLITIS)
Species: Homo sapiens
Database: Enrichr library GWAS Catalog 2025
Set type: genes mapped to variants associated with a trait
Resource: https://www.ebi.ac.uk/gwas

Genes (16):
- KIF21B (kinesin family member 21B)
- HLA-B (major histocompatibility complex, class I, B)
- IL10 (interleukin 10)
- IL23R (interleukin 23 receptor)
- IL19 (interleukin 19)
- IL18R1 (interleukin 18 receptor 1)
- EYS (EGF-like photoreceptor maintenance factor)
- HLA-DRB5 (major histocompatibility complex, class II, DR beta 5)
- IL6R (interleukin 6 receptor)
- IL1R1 (interleukin 1 receptor type 1)
- ERAP1 (endoplasmic reticulum aminopeptidase 1)
- HLA-DQA2 (major histocompatibility complex, class II, DQ alpha 2)
- INAVA (innate immunity activator)
- LNPEP (leucyl and cystinyl aminopeptidase)
- ERAP2 (endoplasmic reticulum aminopeptidase 2)
- MICA (MHC class I polypeptide-related sequence A)
